Organism: Macaca mulatta
Source: Gene Ontology annotations
Aspect: biological process
Further genes annotated only to more specific terms: 320
Evidence codes: IEA electronic annotation

Genes annotated directly: involved in, IEA (4):
DRD2, PRKCA, PRKCB, PRKN

GO term: regulation of secretion by cell
Any process that modulates the frequency, rate or extent of secretion by cell.
Identifier: GO:1903530
Synonyms: regulation of cellular secretion
Parent terms: is a regulation of cellular process; is a regulation of secretion
Regulates: regulates secretion by cell
Child terms with annotated genes: regulation of extracellular matrix constituent secretion (6); regulation of serotonin secretion (3); regulation of exocytosis (123); regulation of prostaglandin secretion (3); regulation of hormone secretion (132); regulation of neurotransmitter secretion (45); regulation of catecholamine secretion (11); regulation of protein secretion (140); negative regulation of secretion by cell (74); positive regulation of secretion by cell (154)
